Organism: Mus musculus
Source: miEAA, GO Annotations indirect mature

microRNAs (8):
- mmu-miR-324-3p
- mmu-miR-200a-3p
- mmu-miR-203-5p
- mmu-miR-434-3p
- mmu-miR-690
- mmu-miR-9-5p
- mmu-miR-680
- mmu-miR-185-5p

microRNA set: mesenchyme morphogenesis (GO:0072132)
